GO term: myosin complex
Species: Homo sapiens
Database: Gene Ontology annotations
Description: A protein complex, formed of one or more myosin heavy chains plus associated light chains and other proteins, that functions as a molecular motor; uses the energy of ATP hydrolysis to move actin filaments or to move vesicles or other cargo on fixed actin filaments; has magnesium-ATPase activity and binds actin. Myosin classes are distinguished based on sequence features of the motor, or head, domain, but also have distinct tail regions that are believed to bind specific cargoes.
Identifier: GO:0016459
Parent terms: is a protein-containing complex; part of actin cytoskeleton
Child terms with annotated genes: myosin II complex (28); unconventional myosin complex (8)
Aspect: cellular component
Evidence codes: IBA biological aspect of ancestor; IEA electronic annotation; ISS sequence or structural similarity; NAS non-traceable author statement; TAS traceable author statement

Genes annotated directly (11):
- MYL6 (myosin light chain 6): part of, TAS PMID:2304459
- MYH6 (myosin heavy chain 6): is active in, TAS PMID:12933792 | part of, IEA
- MYO1E (myosin IE): part of, TAS PMID:11940582; IEA
- MYO1D (myosin ID): part of, IEA; ISS
- BMF (Bcl2 modifying factor): part of, IBA; ISS PMID:11546872
- MYH10 (myosin heavy chain 10): part of, NAS PMID:7499478; IEA
- MYL2 (myosin light chain 2): part of, TAS PMID:11102452
- MYO16 (myosin XVI): part of, IEA; IBA
- MYH7 (myosin heavy chain 7): is active in, TAS PMID:12933792 | part of, IEA
- MYL7 (myosin light chain 7): part of, NAS PMID:1429676
- MYL6B (myosin light chain 6B): part of, TAS PMID:2304459

Genes annotated directly: part of, IEA (38):
MYO7B, MYO9B, MYO3B, MYH8, MYH13, MYO18B, MYH7B, MYO1H, MYO1G, MYO1F, MYO19, MYO1B, MYO1C, MYH3, CCDC102A, MYO7A, MYO18A, MYH1, MYO15B, MYO15A, MYH4, MYL3, MYH2, CGNL1, MYO9A,
MYO5A, MYH16, MYO3A, MYH9, MYO5B, MYO5C, MYO1A, MYO10, MYH11, MYH15, CGN, MYO6, MYH14

Further genes annotated to more specific terms (9):
- DYNLL2 (dynein light chain LC8-type 2)
- LIMCH1 (LIM and calponin homology domains 1)
- MYL1 (myosin light chain 1)
- MYL11 (myosin light chain 11)
- MYL12A (myosin light chain 12A)
- MYL12B (myosin light chain 12B)
- MYL4 (myosin light chain 4)
- MYL5 (myosin light chain 5)
- MYL9 (myosin light chain 9)
